STARD7 (Homo sapiens): relations recorded in curated interaction databases

STARD7 interacts with AAR2 (BioGRID) [PMID 28515276]; ACE2 (BioGRID) [PMID 37499664]; AGFG2 (IntAct/BioGRID) [PMID 28514442, 33961781]; APOOL (BioGRID) [PMID 27499296]; BAG3 (BioGRID) [PMID 23824909]; CALCOCO2 (BioGRID) [PMID 33545068]; CCDC91 (IntAct/BioGRID) [PMID 28514442, 33961781]; CHCHD10 (BioGRID) [PMID 27499296]; CRYAA (BioGRID) [PMID 33961781]; CUL4B (BioGRID) [PMID 30945288]; DNAH7 (BioGRID) [PMID 33961781]; DOHH (IntAct/BioGRID) [PMID 28514442, 33961781]; EFTUD2 (BioGRID) [PMID 28515276]; GLTP (IntAct/BioGRID) [PMID 28514442, 33961781]; H2BC9 (IntAct/BioGRID) [PMID 30021884]; HNF4A (BIND) [PMID 14988562]; KHDC4 (IntAct/BioGRID) [PMID 26186194, 28514442, 33961781]; NAT2 (IntAct/BioGRID) [PMID 26186194, 28514442, 33961781]; NDUFAF5 (BioGRID) [PMID 27499296]; NDUFAF8 (BioGRID) [PMID 27499296]; OPA3 (BioGRID) [PMID 27499296]; PHYHIPL (BioGRID) [PMID 27499296]; PIGM (IntAct/BioGRID) [PMID 26186194, 28514442, 33961781]; PIH1D1 (BioGRID) [PMID 28515276]; PRELID1 (BioGRID) [PMID 27499296].
STARD7 interacts with PRKCA (IntAct/BioGRID) [PMID 28514442, 33961781]; PRKN (BioGRID) [PMID 35256949]; RCC1L (BioGRID) [PMID 27499296]; SFXN1 (BioGRID) [PMID 34079125]; SQSTM1 (BioGRID) [PMID 33545068]; TLE1 (BioGRID) [PMID 26186194]; TLE3 (IntAct/BioGRID) [PMID 26186194, 28514442]; TLE5 (IntAct/BioGRID) [PMID 28514442, 33961781]; ZNF346 (BioGRID) [PMID 33961781].